Organism: Rattus norvegicus
Source: Gene Ontology annotations
Aspect: biological process
Evidence codes: IEA electronic annotation; ISO sequence orthology; ISS sequence or structural similarity

Genes annotated directly (5):
- Itfg2 (integrin alpha FG-GAP repeat containing 2): acts upstream of or within, ISO
- Ada (adenosine deaminase): acts upstream of or within, ISO
- Cdh17 (cadherin 17): involved in, ISO
- Il6 (interleukin 6): involved in, ISS; ISO
- Il21 (interleukin 21): involved in, ISS; ISO

Genes annotated directly: involved in, IEA; ISO (4):
Irf8 Phf14 Pou2af1 Spi1

GO term: germinal center B cell differentiation
The process in which a B cell in the spleen acquires the specialized features of a germinal center B cell. Germinal center B cells are rapidly cycling B cells which have downregulated IgD expression and exhibit high levels of binding by peanut agglutinin (PNA).
Identifier: GO:0002314
Synonyms: germinal center B lymphocyte differentiation; germinal center B-cell differentiation; germinal center B-lymphocyte differentiation
Parent terms: is a mature B cell differentiation involved in immune response
